Lmx1a (LIM homeobox transcription factor 1 alpha)
Mus musculus, RegNetwork

Targets (4):
- Ldb1 (LIM domain binding 1)
- Ldb2 (LIM domain binding 2)
- Ssbp2 (single-stranded DNA binding protein 2)
- Phf10 (PHD finger protein 10)
